stereocilia ankle link complex
Macaca mulatta, Gene Ontology annotations

A complex of proteins that connect growing stereocilia in developing cochlear hair cells, composed of Vlgr1, usherin, vezatin, and whirlin.

Identifier: GO:0002142
Parent terms: is a protein-containing complex; part of stereocilia ankle link
Aspect: cellular component
Evidence codes: IBA biological aspect of ancestor; IEA electronic annotation

Genes annotated directly (3):
- USH2A (usherin): part of, IEA
- WHRN (whirlin): part of, IBA; IEA
- USH1C (USH1 protein network component harmonin): part of, IBA
